Organism: Mus musculus
Source: MSigDB 2026.2.Mm, GO molecular function

Members (16):
Ncbp3, Cyfip1, Ago2, Fmr1, Ncbp2, Eif4e3, Mcts1, Eif4e, Snupn, Gemin5, Ncbp1, Dcps, Eif4e2, Eif3d, Eif4e1b, Larp1

Gene set: GOMF_RNA_CAP_BINDING
RNA cap binding
Exact source: GO:0000339
